Gene list: Simple lobule
Species: Mus musculus (genes given as human orthologs)
Database: Harmonizome dataset Allen Brain Atlas Adult Mouse Brain Tissue Gene Expression Profiles
Set type: tissue
Association: gene-tissue associations by differential expression of gene across tissues
Measurement: gene expression by in situ hybridization

High expression (1382):
MYBPC3, FGF7, MLPH, CXXC5, MPEG1, LRRTM3, SYBU, POLR3GL, ATP2B3, VAMP7, HECTD4, GIT2, DCTN1, ZNF583, ZNF846, NAA30, DVL2, PTPN2, SMG1, SUZ12, OPN3, TMEM132A, MEGF10, CKAP4, RAB21,
SYT12, ELAVL3, AHR, SPHK2, TTPA, COL18A1, TMEM41A, LHPP, SPSB1, UPK1A, HEATR5B, SRI, ADRA2C, ANKRD53, DOT1L, HNRNPM, ROBO3, EXPH5, HEPACAM, PALM, SHPK, KCNC1, NDUFB7, MYADML2, GALNT13,
BHLHA9, TNC, ELOVL4, ANXA6, ACKR1, SLC66A2, CCNT2, ASPH, ASRGL1, SLC24A4, HK2, FAR2, PARP6, CNOT3, PPM1B, FRS2, ITFG2, AIG1, GPR33, PAGR1, SLC46A1, GDPD1, PTPN21, MTG2, LEMD2,
UNK, RBM39, FCGR1A, VPS37D, PPP2R5B, PTPN22, TMEM59L, CCL13, VPS36, PHACTR3, PPP6R1, PDE5A, TRIM3, ACSBG1, MAPK8IP1, NEK2, COMMD7, PMM2, PCDHGA8, ZNF219, GALE, THOC7, SLC7A8, LURAP1, ZNF687,
MROH9, PRM3, GAREM2, TBC1D22B, GIPC2, CRTAM, RASA3, H1-0, ARHGAP5, PIEZO1, PIWIL4, WNK2, ZNF322, PTPRR, SRGAP2, PIM1, CNR1, CDH18, POLR3K, CNBP, FABP2, DUSP10, DDX46, PRAG1, SMARCD2,
HAUS5, UPK2, ARFGAP1, KITLG, EFHB, MMP25, RALY, IQGAP3, ECHDC1, STK17B, RXYLT1, RIMS2, MID1IP1, STAP2, PSPC1, ZNF710, PNPLA3, DPP6, VSIG4, WIZ, JMJD1C, MS4A1, SLC35C1, PLEKHG6, ZMIZ1,
IER3IP1, ODF2, LHX1, PCED1A, HACD1, PIK3R3, SPRY3, POGK, ERC1, STRN3, VMAC, EMC7, LY6D, TJP2, TFF1, PEPD, GPR63, EXOC3L2, B3GALNT2, CHD8, ARHGAP26, KATNB1, FGF1, PLEKHD1, ROCK1,
PAN2, NCK1, PSCA, PLCH2, RPGRIP1, GLDN, UBL7, ADAMTS4, IRF5, GRID2, ZDHHC14, RPS6KA1, INPP5E, KCNK10, KAT6A, PRKG1, PLPP6, SDF2L1, LAMTOR1, TSPAN9, PTPRM, ZNF775, RDH11, NHERF1, ZBTB44,
XRCC1, THOC2, KCNIP1, AVEN, ATXN7L1, NEUROD2, BANF1, CEP72, PLXDC1, SETD2, KCNT1, SMARCD1, SKI, PELP1, SLC9A3, ZFPM2, PCDHAC2, ITCH, TOMM40L, RHBDL3, POU4F2, MNT, CEP76, THRAP3, PLA2G2F,
HERPUD2, RGL3, NFIA, RRP1B, GPR137C, GRIN2C, CHML, PCGF2, ECE1, CDC42EP4, PAXBP1, SIX2, ITPRIPL2, ANKLE2, BCAR1, MED12, RAD9A, PCDHGA1, GPRC5C, SPTB, TMEM45A, HELZ, TIGD5, ST3GAL2, MPZL1,
ATN1, MAN2A2, CLEC16A, MRPL53, PRSS57, ORAI3, FMOD, INPP4A, TMEM89, PCBP4, PTCHD4, PRDM16, TMEM266, INSM1, RAI2, TOLLIP, PCP2, GSAP, UBASH3B, SLC16A11, CDC42EP1, RNF19B, LIN7A, KIRREL3, TREH,
POP4, SYNE1, FOXP4, THEM4, LIPN, WASF2, SLC4A4, INSM2, RICTOR, LGI4, LCAT, SLC12A3, UBTF, INTS12, NFIC, SHANK3, WSCD2, SYNDIG1, NWD1, RAPGEF4, TTLL5, TCOF1, SH3GL2, CDK5RAP2, NR1I2,
PTPRZ1, NT5M, AMELY, CYTH3, HIPK2, SLC9A5, RAB43, CHD7, ANK3, RPTOR, TIMP4, PRR29, RBM20, NTN1, BRPF1, PPP1R18, ARHGDIB, TMEM145, METRN, MTSS1, SLC41A3, RUNDC3B, LALBA, ARAP1, HOPX,
PPP6R2, ZNF12, ABRAXAS1, TIPE2, PFAS, NYAP2, CD300A, RECQL, GNG13, IMPDH1, CNTN6, SNAI1, FZD7, TMEM243, PCSK6, PYCR1, TMEM91, VPS13B, TRIL, DIDO1, GPR132, PSD2, PWWP2A, KCTD2, LOC100507656,
RMND5A, SELENON, FOXN4, CA4, TESMIN, CPSF7, DIPK2A, NEURL1, CUL3, GLB1L2, EEF1AKMT1, VPS9D1, FERRY3, DAP, B3GNT5, TRIOBP, SMOX, ATP2A3, VGLL3, SCNM1, DGKD, DENND4C, HES3, CHN2, SEBOX,
PI16, CDH15, MTCH2, CCND1, LRCH4, ALPK2, LDB1, CBLN3, FGD3, PCDHGA7, ABL1, ZRANB1, IFTAP, JRKL, FOXP3, DNM3, NUMB, KIF13A, LGR4, PLEKHO2, PDX1, GFM2, ARHGAP33, RASAL3, DEF8,
TEX261, PCDHGB6, PSD3, NUP107, PFKFB4, TRAPPC6A, SYTL3, PLA2G4E, TEP1, ARHGAP31, AKT2, ZBTB46, TMEM174, HOMER3, SIK2, KHNYN, RCAN3, RNF43, RMDN3, ANKLE1, ARAP2, RGS8, DPF3, LNX2, SLC1A6,
CLDND1, AFF1, CASQ2, BRMS1, MTUS1, NAT8B, SDC3, MMP24, USP36, MRPL9, INPP5B, CAMKK2, THAP12, GABRA6, RPP25L, OTOG, TRPC3, RAD21, CCDC125, LRP8, FKBP5, HSD11B1, PEX13, PPP1R10, KRT27,
SFR1, SFXN5, FOXK2, ETV1, PPP2R2C, CFL1, GATAD2A, CIZ1, KBTBD2, LRRC20, PCDHGB2, PRDM14, SRCAP, SOWAHD, HOXD13, DUSP5, LAPTM4B, EVA1C, NEUROD1, ZIC2, PDE9A, FAM135B, FAAP100, APPL2, KIT,
CERK, SLC25A46, SLC6A17, KRT1, SNRK, TNFRSF13B, TFAP2B, VGLL2, CARD6, LPO, SNAI2, ZNF717, NAV2, SLC22A4, MAX, E2F8, KCNIP4, FUNDC2, EXTL2, SERINC2, HBEGF, GSTM5, MPP7, CCNI, CD28,
ST6GALNAC4, ROR2, TRIM54, CYBB, AP1AR, RPRD1B, GPR180, RIMS1, COMMD3, WDR82, SUSD6, TMEM109, CYP4F12, DAB1, ABLIM1, PRUNE2, CADM3, RNF185, EDNRB, SNED1, KY, DAO, CALHM2, PPDPF, NOBOX,
SON, BOC, ITGB1BP1, POU2F1, GRM4, RFX4, NLRP10, SEPTIN2, TSPAN11, GOLGA7B, TATDN2, ICMT, DEGS1, KRTAP13-2, LRIG1, ATF5, CTHRC1, ST8SIA2, ZNF641, KLF4, MPP3, DGKZ, USP28, GFY, OPRD1,
IFNGR2, CALB2, UBN2, MESP2, NUP188, SUN1, HTRA1, HEY2, ATL2, RBM8A, IL2RB, SLC25A18, POLR1B, CEP126, CCDC137, MLLT6, SVIL, MRPL17, MPIG6B, SAP130, PPP1R17, TXLNB, SPACA9, PHF21A, TMC8,
ISX, CCDC92, ZNF777, KLRG2, PHACTR4, RELN, IL16, NR6A1, FAM107B, SEC61A1, SERPINB9, KIAA0513, DNAL4, SEC14L2, STXBP5L, HMGCL, PCDHGB1, TESC, PCDHGA2, ALS2, C1orf21, CELF4, C6orf136, SLC1A3, GPC6,
DNAJC12, JUP, FAM78B, CD37, PKP3, TLNRD1, AMER3, HTR1B, FOXA2, PDHX, BANP, GDF10, ANAPC11, ARHGAP20, IGLON5, FBXO43, TBX10, AUTS2, POU5F1, CDH22, LDLRAD3, CNKSR3, SERF2, BTBD3, CCPG1,
CPSF4L, NKAIN1, SLC20A2, CXCL14, CEP295NL, MRPS25, CASR, SNRNP200, TMEM64, CDIN1, MADD, SHPRH, COL5A1, GJA5, LPAR2, CRTC2, PHC2, MICALL1, TYSND1, ERRFI1, PREX2, DIPK1B, GSKIP, ZNF521, CRKL,
APOL2, MUC6, DMRTB1, NFE2, SCRN1, ADCK2, SH2B1, RO60, LYRM1, PREX1, NFATC4, PCDHGA5, COL27A1, EN2, HPCAL1, TTLL4, TAF1C, MIA3, CD70, ZFC3H1, KCNA6, TPST2, SPECC1, MCC, APH1B,
PITPNM1, SVEP1, PATL1, GLDC, NCKAP5, COA5, NXPH3, SCYL2, EDEM3, PEX10, NSMCE4A, TM6SF1, LRRFIP1, CD200R1L, LINGO3, PLAG1, SPHKAP, SLC25A40, HDAC8, DPY19L3, HHIPL1, STAC, PRRG1, PAQR6, MTCL1,
PAX6, PTAR1, NPAS3, ACOT2, LMNB2, CREG1, IGF2BP2, LXN, LIN28A, CDC42BPA, EPB41L1, OR51E1, KLHL30, SLC22A15, GPAM, OSBPL2, HOXD12, ASTN2, CBLB, PDCL, ZIC1, DLL4, BRD2, KCNN3, SNAPC4,
BTG1, EHD2, ARHGEF26, FAM107A, PLA2G2E, PES1, POLR2E, EBF1, GLI1, PCDHGC3, SAT1, TMEM47, GDNF, GRIK2, AIFM3, CILK1, RAF1, EPPIN-WFDC6, FOXH1, SACK1A, PCDHGA9, SESTD1, MYORG, PLEKHO1, CADPS2,
OR51B6, HOXC12, HEATR5A, KHDC4, GAL3ST3, VPS33A, HOXD3, KANK2, IGFALS, SHISA6, SP110, GDF11, KLF3, NMNAT1, SLC25A19, SLC6A1, PIGS, SPATA31G1, MANBA, WDR36, ABCG1, TMEM150B, CBLN1, PHF10, RAB5IF,
PAX2, CORO2B, A4GNT, KRT35, ZFP36L1, RAPGEFL1, SPATA20, LIMD2, ARFRP1, XYLB, CERCAM, HAAO, CRX, TAMM41, CDK5R2, CHERP, H4C16, TRIO, ZNF473, MCMDC2, SLC7A10, IWS1, SIKE1, TEX13A, SEPHS2,
HPS4, METAP2, YKT6, PXN, PIK3R6, GABPB2, ZNF282, GCM1, PLA2G7, CGRRF1, WNT3, CIRSR, TNFSF12, PLA2G5, PDP2, A2M, RORA, DMRTC2, PTGIR, C12orf42, SLC6A6, TLE3, SRRT, PPM1D, MUC20,
STRIP2, RNASE12, DPPA2, TATDN3, SEMA3G, HSF1, RBBP4, ACAT1, LFNG, RLF, KCNK13, GOPC, NUMA1, PTPRC, FOXS1, KCNJ12, KNDC1, NRG2, DCTN5, PHTF2, RHOD, FAM117A, PRKX, ING5, PHF3,
PAPPA2, RNF182, APOH, NTM, GID8, TMEM230, SLC35E4, DVL3, MRPL24, UNC13D, ITGA6, CA7, FOXD3, CTBP2, GOLGA1, RGMA, TAFA3, HHEX, ENDOV, TOM1L1, ELOVL2, IFFO1, TSPAN15, GATA3, DRC5,
RYR1, CTSK, STK35, TCF4, ARMH4, LRCH1, SELENOS, MON1B, OR52H1, CKAP5, SUMO2, HK3, NREP, TMEM135, TTLL3, IER3, IL21R, STEEP1, CUEDC1, MPZ, TCF20, RAB34, INPP5A, HIF3A, PUM2,
PSEN2, GNAO1, CABLES1, ZNF202, BMPR1A, FNBP1, SLCO5A1, BNIP5, TMEM151B, MDGA2, RBMX, SOX14, LRRK1, ABHD3, DNAJC3, AGFG2, WIPI1, MYO10, TREML1, HMX2, COX4I2, GJD4, SLC71A2, G6PD, ANKRD40,
ETV4, KCNJ9, CDKN1B, KDM5C, HNRNPLL, CBLL1, ASIC1, DYRK1A, BIRC2, PHF5A, ISY1-RAB43, GPD1, RNH1, PRX, NCAPD3, PLIN1, MYH14, WASF3, JARID2, COPB2, SMC1A, EPHA2, TMEM260, EEPD1, UNC5B,
DPP10, MBLAC2, LUZP2, PPP1R16B, CDK16, FIZ1, PRPF38B, CNTFR, ADPRHL1, TMEM154, GAPT, HCFC1R1, POLE4, PLXNB2, PTPN13, MNAT1, RPRD2, TMX3, RAB3D, SAMD14, KLF5, ZBTB45, MGAT2, BRD9, SMC3,
SFRP5, MARCHF4, HOXB9, DESI1, ZMAT3, ANK1, ESAM, CAPN15, AGMO, CLDN5, FZD1, ADGRF2P, ZNF445, EPN3, ZNF467, RUNX1T1, HYLS1, INTS11, RHOU, FBXL9P, RBMS1, INPP1, IPO5, DPYSL4, NHSL1,
SHOX2, DCUN1D5, PXYLP1, ARHGEF37, SYVN1, SYDE1, ST8SIA5, B9D2, PIGK, ZNF608, GRM2, TLCD3B, EXOC6B, HUNK, CHD2, CCDC63, STX1B, CNPPD1, BFAR, ATF7IP, TST, INPP5J, METTL6, KCNK4, ALOX5AP,
SYNE2, SLC25A21, RTEL1, TOB2, THSD7A, AGBL5, ZCCHC8, RCOR2, OXNAD1, BLK, KRT39, PRR16, YPEL2, SCARF1, IFNK, NCF1, SPATA3, SPATC1, WDR54, SEMA7A, PLPBP, SMC6, TMEM86A, MSN, CSDC2,
SPOP, FOXK1, YIPF3, EFR3A, DIRAS2, SIL1, ST6GALNAC6, TUBGCP4, ARHGAP28, PCDHGB4, SOBP, NBR1, COL5A3, CHRNA1, LATS2, TEX2, STK36, PASK, LPCAT3, SPATA46, MEGF11, NFIX, ARK2N, PIP5K1C, MRPL16,
PHLDB1, PITX3, HAUS7, PRRT4, PCDHGB7, MATCAP1, DOCK9, SCFD1, METTL5, MEF2D, ZKSCAN2, ZNF865, PRCC, GALNT4, FSHR, HCN1, MOB4, SRSF7, BRD10, JAGN1, PCDHGA3, PLXDC2, VIM, VASN, TBC1D8,
GBP5, MRPL49, BRF1, SPTY2D1, ABCD3, TPCN1, LHX5, CHGB, DLST, MYOD1, TNNI2, C21orf91, SLC35D1, RTTN, MRGPRF, KMT2A, CRHR1, DRG2, PSIP1, GRM1, GZMH, CELSR1, HACL2, CA5A, GRIA4,
C14orf93, UNC5C, TUSC2, ATXN7, BMAL1, HIPK3, ROBO4, ITGA3, TOR3A, PTGIS, CACFD1, STMN2, TUT7, P2RX4, NPR1, ZNF787, ZDHHC18, IL4R, MYBPC1, PTPRA, XKR7, ZIC4, RASEF, DGKG, PNN,
NUFIP2, ANO6, CIC, FREM1, NCOA1, MYBPC2, NFE2L3, MERTK, PCDHGA4, GLIPR1L2, TBKBP1, PLCB3, ID2, ITGA5, IL36B, NUDT21, DGCR2, SENP8, CCL3L3, ARRB1, TAX1BP3, RRH, POLA1, GBF1, SNRNP40,
RAB20, NEB, PARP1, SERINC4, HOXC5, MLLT1, NEK1, IDE, RDM1, GPR37L1, TAB1, RSPH6A, KHSRP, RAMP2, RIGI, PAX3, ANTXRL, SCMH1, UNC50, GNA13, GOLPH3, C3orf18, MAZ, RSPO1, UBXN2B,
WNT7A, ULK1, SAMD7, LRRC32, ZNF346, JSRP1, AGBL1, PRDX6, HCN4, PHKG1, ZDHHC1, SAXO5, ARL11, FOXO3, GFOD1, AMPD1, DDIT3, DNALI1, PIGH, DHRS7B, ANKS1A, ZBTB39, SRRM4, HIPK1, TMEM120A,
CRYGB, QRSL1, GDF7, TRIM29, PCDHB8, UEVLD, SAPCD2, RPSA, WHRN, GRID2IP, CATSPER1, SCN2B, NFIB, XAB2, CHCHD5, CAMK2B, IRAK4, TCAP, MMP27, GTF2H2, HBP1, MSI1, ORAI2, KCTD18, CD40,
REC8, DUS3L, RPS6KB2, CCDC28B, ZFAND4, AQP4, TRIB1, CIMIP6, PSORS1C2, CTDSP1, TKFC, TMEM201, FDXR, CCR8, SPNS3, TRAT1, TBX4, PAN3, PC, EML5, MIDEAS, FNIP2, ZBTB4, FURIN, KCNG4,
MFAP3L, SCN1B, TCHP, TBCCD1, FAM3B, IFT140, OR4D6, GANC, LAMTOR3, GLMN, ZDHHC24, NAALADL2, NPEPL1, PROK2, FXN, ABHD13, OAS3, CLCN1, CRIPT, KIAA0232, ZFAND5, KCTD12, RADIL, E2F5, PXK,
GCFC2, ARHGEF19, ZNF32, CLDN18, C15orf61, DNMT1, SCNN1B, ZNF385A, BACE2, WDHD1, CRTC1, TMEM94, ZFP91, PLCB4, RNASEH1, ANKDD1B, PALS2, SRL, ATP1B2, TRIM16, RIMS3, RAB5C, PKHD1L1, RASSF3, SPATA2,
TMC3, DENND4B, EML1, SPMIP5, CEP20, NUP153, ICOS, POLRMT, CHST14, IGFBP5, PRKD2, KMT2C, PCDHGB5, CLN6, PPP4R4, PYCR3, C1QTNF12, TIAM1, WWC2, SLCO4A1, RS1, LGR6, CASZ1, ADCY1, MEX3A,
COTL1, MCCC2, PHF2, NMNAT2, PPARGC1B, POLR2G, ELL3, C18orf32, E2F7, TMEM108, TUBB3, REN, SCO1, TUSC1, RANBP10, CACNG7, EDN1, SOS1, ENPP1, YBX2, FBXL5, IL17RE, RNF112, FBRSL1, PHACTR2,
DPYD, AASDH, LRIG3, CRLS1, VARS2, DNAJC28, MAP7D3

Low expression (240):
FMO5, FADS3, TSEN34, UBE2N, NAT1, XPNPEP2, DYNLL1, KCTD4, P2RY12, GCNT2, TFPI2, CLDN2, APCS, APC, MAK, GABRR1, PLPP5, ZNF106, GC, RPS27L, S100PBP, FLJ22184, LRRC55, SFT2D2, MFSD6L,
PLA2G1B, SRD5A1, RPL8, TUBB2A, GPRASP3, ASB7, TOR1AIP1, NEURL1B, CCR2, PDGFD, TRERF1, APLP1, MINDY4, ARF5, AKAP13, SLC22A17, ACAA2, LRP3, THBS3, SMURF1, PHLPP2, RABGAP1L, BHMT2, RPL5, ADSS2,
NANS, TCEAL9, DRC2, HDAC3, NOL3, GABRG3, DRD5, SNAPC2, FTSJ3, IQCH, EEIG1, HOXA2, PMEPA1, FIG4, KRCC1, GIMAP8, MACIR, IPO4, TMEM179, EMP1, MTAP, BNIP3L, MTNAP1, HEATR6, SCOC,
GALNTL6, RPS21, CORO2A, PCYOX1, SPACA3, STXBP6, DDHD1, EIPR1, RALBP1, CD300C, PPP1R12A, HNMT, IDS, CUL4B, GPR176, ACTB, PRC1, SNX20, TNFAIP6, KLHL21, RGS17, TANGO2, PLEKHM1, PTPRN, TSHZ2,
SNCA, ALDH3B1, RALYL, SLC35F2, SLC22A13, CHRNA7, MEST, ENAH, MAPK11, RAP1GDS1, ANKRD46, TRO, ARMC2, ANGEL2, WDR6, SNTG1, LTO1, FAM120A, MYL6B, FDPS, MATCAP2, RNF10, ZBTB21, PPID, PPIA,
FXYD6, FCER1G, CD200, DRC3, SAP18, WDR47, DNAJC24, PDLIM7, CNTN5, GFRA1, CDC25B, MAFK, ZDBF2, SWI5, SLC1A1, RIC8A, ATP6V1H, ZCCHC12, NECAB2, PLK3, CASTOR2, COMTD1, CDKN2C, OR2T8, NXF1,
FZD6, DNAJC21, PI4KA, ZC3H14, RPL6, TSPAN3, MATN2, PTP4A3, PAOX, ADRB1, DMTN, AP2M1, COL6A6, HGFAC, LENG9, GOT1L1, CBX5, AMFR, SIPA1L2, RABIF, PITHD1, NEIL2, BCL3, SNAPC1, CCDC32,
SCARA5, RESP18, NRG4, NMT1, WDR35, MEIG1, ATP6V0C, PRPS1L1, TCEA2, CSNK1G2, NSG2, ATP6V1A, DNAJC13, USP11, HYCC1, MMACHC, SYTL5, ZNF366, NT5DC1, SLIT2, TXNDC5, ASPM, GLRA3, PPCDC, ARHGDIA,
IGF1, FAM171B, FBXL2, MSL3, HK1, NOL12, RGS4, RPL7A, CAMTA1, PCDH11X, FECH, BMAL2, NTS, RPS27A, RTN3, CDC50A, DBNL, CYP1A1, FBF1, HACE1, GNB2, RPF2, HSP90AB1, SLITRK3, CSTF2,
GPR65, SLC13A1, TCEAL6, C4orf33, CACNA2D4, CYTH2, ZNF354B, CPB2, ZNF483, PLD3, PNMA8B, FARS2, BSCL2, IL21, FSCN1
